Relations of Homo sapiens RHOBTB2 in curated interaction databases, through Pathway Commons

RHOBTB2 interacts with ACTG1 (BioGRID) [PMID 31871319]; ACTN1 (BioGRID) [PMID 31871319]; AIFM1 (BioGRID) [PMID 31871319]; APBB3 (IntAct/BioGRID) [PMID 28514442, 33961781]; AQR (BioGRID) [PMID 31871319]; ARIH1 (IntAct/BioGRID) [PMID 28514442, 33961781]; ARPC4 (BioGRID) [PMID 31871319]; BAG4 (IntAct/BioGRID) [PMID 25640309]; BRIX1 (BioGRID) [PMID 31871319]; CACYBP (BioGRID) [PMID 31871319]; CAD (BioGRID) [PMID 31871319]; CALM1 (BioGRID) [PMID 31871319]; CALM2 (BioGRID) [PMID 31871319]; CALM3 (BioGRID) [PMID 31871319]; CANX (BioGRID) [PMID 31871319]; CAPZB (BioGRID) [PMID 31871319]; CCT2 (BioGRID) [PMID 31871319]; CCT6A (BioGRID) [PMID 31871319]; CCT7 (BioGRID) [PMID 31871319]; CDC37 (BioGRID) [PMID 24608665]; CDC40 (BioGRID) [PMID 31871319]; CDKN2A (BioGRID) [PMID 31871319]; CEP131 (BioGRID) [PMID 31871319]; CEP192 (BioGRID) [PMID 31871319]; CEP72 (BioGRID) [PMID 31871319].
RHOBTB2 interacts with CFL2 (BioGRID) [PMID 31871319]; CHEK2 (IntAct/BioGRID) [PMID 25640309]; CLTC (BioGRID) [PMID 31871319]; COPS2 (BioGRID) [PMID 31871319]; COPS4 (BioGRID) [PMID 31871319]; COPS5 (BioGRID) [PMID 31871319]; COPS6 (BioGRID) [PMID 31871319]; COPS7A (BioGRID) [PMID 31871319]; CRNKL1 (BioGRID) [PMID 31871319]; CSE1L (BioGRID) [PMID 31871319]; CUL3 (IntAct/BioGRID) [PMID 15107402, 18835386, 21145461, 29276004, 34591642]; CUL5 (BioGRID) [PMID 18835386]; DBN1 (BioGRID) [PMID 31871319]; DDB1 (BioGRID) [PMID 31871319]; DDX39B (BioGRID) [PMID 31871319]; DDX56 (BioGRID) [PMID 31871319]; DEPDC1B (BioGRID) [PMID 31871319]; DHCR7 (BioGRID) [PMID 31871319]; DHFR (BioGRID) [PMID 31871319]; DLG5 (BioGRID) [PMID 31871319]; DUSP14 (IntAct/BioGRID) [PMID 28514442, 33961781]; DUT (BioGRID) [PMID 31871319]; EIF6 (BioGRID) [PMID 31871319]; EPHA2 (BioGRID) [PMID 31871319]; ERBB2 (IntAct/BioGRID) [PMID 25640309].
RHOBTB2 interacts with ETF1 (BioGRID) [PMID 31871319]; FADS1 (BioGRID) [PMID 31871319]; FARSB (BioGRID) [PMID 31871319]; FGFR2 (IntAct/BioGRID) [PMID 25640309]; FLOT1 (BioGRID) [PMID 31871319]; GANAB (BioGRID) [PMID 31871319]; GPS1 (BioGRID) [PMID 31871319, 33961781]; GRWD1 (BioGRID) [PMID 31871319]; H2AZ1 (BioGRID) [PMID 31871319]; HNRNPC (BioGRID) [PMID 31871319]; HNRNPUL2 (BioGRID) [PMID 31871319]; HSP90AA1 (BioGRID) [PMID 24608665, 26517842]; HSP90AB1 (BioGRID) [PMID 26517842]; ILF3 (BioGRID) [PMID 31871319]; IPO11 (BioGRID) [PMID 31871319]; KDM5B (BioGRID) [PMID 19336002]; KIF14 (BioGRID) [PMID 31871319]; L3MBTL2 (BioGRID) [PMID 31871319]; LONP1 (BioGRID) [PMID 31871319]; LRRFIP2 (BioGRID) [PMID 31871319]; MACROH2A1 (BioGRID) [PMID 31871319]; MAD2L1 (BioGRID) [PMID 31871319]; MAP2K2 (BioGRID) [PMID 31871319]; MCM6 (BioGRID) [PMID 31871319]; MCMBP (BioGRID) [PMID 31871319].
RHOBTB2 interacts with MDN1 (BioGRID) [PMID 31871319]; MIB1 (BioGRID) [PMID 31871319]; MLF2 (BioGRID) [PMID 31871319]; MMS19 (BioGRID) [PMID 31871319]; MOB2 (BioGRID) [PMID 31871319]; MSI2 (BioGRID) [PMID 27941885]; MT-CO2 (BioGRID) [PMID 31871319]; MTO1 (BioGRID) [PMID 31871319]; MYL6B (BioGRID) [PMID 31871319]; MYO1C (BioGRID) [PMID 31871319]; MYO5A (BioGRID) [PMID 31871319]; MYO6 (BioGRID) [PMID 31871319]; NCAPD3 (BioGRID) [PMID 31871319]; NCAPG (BioGRID) [PMID 31871319]; NCBP1 (BioGRID) [PMID 31871319]; NCLN (BioGRID) [PMID 31871319]; NDUFS1 (BioGRID) [PMID 31871319]; NEDD8 (BioGRID) [PMID 31871319]; NEFL (BioGRID) [PMID 31871319]; NSFL1C (BioGRID) [PMID 31871319]; NUP205 (BioGRID) [PMID 31871319]; PAK6 (IntAct/BioGRID) [PMID 32707033]; PALB2 (IntAct/BioGRID) [PMID 25640309]; PFKM (BioGRID) [PMID 31871319]; PFKP (BioGRID) [PMID 31871319].
RHOBTB2 interacts with PHF6 (BioGRID) [PMID 31871319]; PHIP (BioGRID) [PMID 31871319]; PKP3 (IntAct/BioGRID) [PMID 28514442]; POTEJ (BioGRID) [PMID 31871319]; PPA1 (BioGRID) [PMID 31871319]; PPIA (BioGRID) [PMID 31871319]; PPM1D (IntAct/BioGRID) [PMID 25640309]; PPP2R1A (BioGRID) [PMID 31871319]; PRKAG1 (BioGRID) [PMID 31871319]; PRP4K (BioGRID) [PMID 31871319]; PRPF31 (BioGRID) [PMID 31871319]; PSMD1 (BioGRID) [PMID 31871319]; PSMD12 (BioGRID) [PMID 31871319]; PTPN1 (IntAct/BioGRID) [PMID 25640309]; RAB1A (BioGRID) [PMID 31871319]; RAB2A (BioGRID) [PMID 31871319]; RAB9A (BioGRID) [PMID 31871319]; RALY (BioGRID) [PMID 31871319]; RARS2 (BioGRID) [PMID 31871319]; RAVER1 (BioGRID) [PMID 31871319]; RBM11 (BioGRID) [PMID 31871319]; RBM8A (BioGRID) [PMID 31871319]; RBMX (BioGRID) [PMID 31871319]; RHOA (BioGRID) [PMID 31871319]; RHOBTB3 (BioGRID) [PMID 18835386].
RHOBTB2 interacts with RPF2 (BioGRID) [PMID 31871319]; RPL36 (BioGRID) [PMID 31871319]; RPL38 (BioGRID) [PMID 31871319]; RPS12 (BioGRID) [PMID 31871319]; RPS26 (BioGRID) [PMID 31871319]; RRP1B (BioGRID) [PMID 31871319]; RRS1 (BioGRID) [PMID 31871319]; RSL1D1 (BioGRID) [PMID 31871319]; SLC25A1 (BioGRID) [PMID 31871319]; SLC2A1 (BioGRID) [PMID 31871319]; SMN1 (BioGRID) [PMID 31871319]; SMN2 (BioGRID) [PMID 31871319]; SRP9 (BioGRID) [PMID 31871319]; SRRM1 (BioGRID) [PMID 31871319]; SRSF2 (BioGRID) [PMID 31871319]; SSRP1 (BioGRID) [PMID 31871319]; SSX2IP (BioGRID) [PMID 31871319]; STK11 (IntAct/BioGRID) [PMID 25640309]; STK38 (BioGRID) [PMID 31871319]; STT3A (BioGRID) [PMID 31871319]; SUDS3 (BioGRID) [PMID 31871319]; SUPT16H (BioGRID) [PMID 31871319]; TBL3 (BioGRID) [PMID 31871319]; TMOD3 (BioGRID) [PMID 31871319]; TOP1 (BioGRID) [PMID 31871319].
RHOBTB2 interacts with TOP2B (BioGRID) [PMID 31871319]; TPGS1 (BioGRID) [PMID 31871319]; TPM1 (BioGRID) [PMID 31871319]; TPM2 (IntAct/BioGRID) [PMID 28514442]; TPM3 (BioGRID) [PMID 31871319]; TPM4 (BioGRID) [PMID 31871319]; TRA2B (BioGRID) [PMID 31871319]; TRIM25 (BioGRID) [PMID 29117863]; TRMT10C (BioGRID) [PMID 31871319]; TWF1 (BioGRID) [PMID 31871319]; TXNL1 (BioGRID) [PMID 31871319]; UPF1 (BioGRID) [PMID 31871319]; USP9X (BioGRID) [PMID 31871319]; VIRMA (BioGRID) [PMID 29507755]; WAC (BioGRID) [PMID 31871319]; WDR1 (BioGRID) [PMID 31871319]; XPOT (BioGRID) [PMID 31871319].